CALCOCO2
Homo sapiens, Enrichr library BioPlex 2017

Set type: proteins that physically interact with the named protein or belong to its complex
Resource: http://bioplex.hms.harvard.edu/

Genes (14):
- INAVA (innate immunity activator)
- AZI2 (5-azacytidine induced 2)
- BCAP29 (B cell receptor associated protein 29)
- SYNC (syncoilin, intermediate filament protein)
- CEP55 (centrosomal protein 55)
- LGALS8 (galectin 8)
- CHRDL1 (chordin like 1)
- SULT1A2 (sulfotransferase family 1A member 2)
- CDK7 (cyclin dependent kinase 7)
- HDAC11 (histone deacetylase 11)
- MTPAP (mitochondrial poly(A) polymerase)
- TBK1 (TANK binding kinase 1)
- TBKBP1 (TBK1 binding protein 1)
- UBB (ubiquitin B)
